Organism: Drosophila melanogaster
Source: Gene Ontology annotations
Aspect: biological process
Evidence codes: IBA biological aspect of ancestor; IEA electronic annotation; IMP mutant phenotype

Genes annotated directly (7):
- HDAC6 (Histone deacetylase 6): involved in, IEA
- Marf (Mitochondrial assembly regulatory factor): involved in, IBA
- Bsg (Basigin): involved in, IMP PMID:15928045
- Drp1 (Dynamin related protein 1): involved in, IMP PMID:16055061
- Msp300 (Muscle-specific protein 300 kDa): involved in, IMP PMID:22927463
- clu (clueless): involved in, IMP PMID:19638420; IEA
- fzo (fuzzy onions): involved in, IBA

Further genes annotated to more specific terms (16):
fh, Lrrk, Dhc64C, CG14043, Miro, Pink1, Arp1, CG8004, DCTN1-p150, larp, Arp10, didum, jar, Aplip1, Khc, milt

GO term: mitochondrion localization
Any process in which a mitochondrion or mitochondria are transported to, and/or maintained in, a specific location within the cell.
Identifier: GO:0051646
Synonyms: establishment and maintenance of mitochondria localization; establishment and maintenance of mitochondrion localization; localization of mitochondria; localization of mitochondrion; mitochondria localization; mitochondrial localization
Parent terms: is a organelle localization
Child terms with annotated genes: mitochondrion distribution (8); establishment of mitochondrion localization (15)
